Disease: mitochondrial DNA depletion syndrome 4b
Species: Homo sapiens
Database: GenCC gene-disease validity submissions
Identifier: MONDO:0013350

Genes (1):
- POLG (DNA polymerase gamma, catalytic subunit): strong (autosomal recessive, PanelApp Australia) PMID:30451971
